# nuclear-transcribed mRNA poly(A) tail shortening

Organism: Caenorhabditis elegans
Source: Gene Ontology annotations
Aspect: biological process
Evidence codes: IBA biological aspect of ancestor; IEA electronic annotation; IMP mutant phenotype; NAS non-traceable author statement

Shortening of the poly(A) tail of a nuclear-transcribed mRNA from full length to an oligo(A) length.

Genes annotated directly (9):
- ccf-1 (CCR4-NOT transcription complex subunit 7): involved in, IMP PMID:23843623; NAS PMID:23843623
- let-711 (CCR4-NOT transcription complex subunit let-711): involved in, IMP PMID:23843623; NAS PMID:23843623; IEA
- ntl-11 (CCR4-NOT transcription complex subunit 11;uncharacterized protein): involved in, NAS PMID:23843623
- ntl-2.1 (NOT2/NOT3/NOT5 C-terminal domain-containing protein): involved in, NAS PMID:23843623
- ntl-3 (NOT2/NOT3/NOT5 C-terminal domain-containing protein;Not3 domain-containing protein): involved in, NAS PMID:23843623; IBA
- ntl-4 (CCR4-NOT transcription complex subunit 4): involved in, NAS PMID:23843623; IBA
- ntl-9 (CCR4-NOT transcription complex subunit 9): involved in, NAS PMID:23843623; IBA
- panl-2 (PolyA-specific ribonuclease subunit panl-2): involved in, NAS PMID:23843623; IBA
- panl-3 (PAN2-PAN3 deadenylation complex subunit PAN3): involved in, NAS PMID:23843623; IEA; IBA

Genes annotated directly: involved in, IBA (22):
- gla-3 (C3H1-type domain-containing protein)
- pde-12 (Endonuclease/exonuclease/phosphatase domain-containing protein)
- Y60A9.3 (C3H1-type domain-containing protein)
- pos-1 (RNA-binding protein pos-1)
- mex-6 (Zinc finger protein mex-6)
- mex-1 (C3H1-type domain-containing protein)
- moe-3 (CCCH-type zinc finger protein moe-3)
- C35D6.4 (C3H1-type domain-containing protein)
- mex-5 (Zinc finger protein mex-5)
- Y116A8C.20 (C3H1-type domain-containing protein)
- ntl-2.2 (NOT2/NOT3/NOT5 C-terminal domain-containing protein)
- pie-1 (Pharynx and intestine in excess protein 1)
- ccr-4 (poly(A)-specific ribonuclease)
- Y116A8C.19 (C3H1-type domain-containing protein)
- parn-1 (3'-5' exoribonuclease parn-1)
- ccch-1 (C3H1-type domain-containing protein)
- F38C2.7 (C3H1-type domain-containing protein)
- oma-2 (CCCH-type zinc finger protein oma-2)
- ccch-5 (C3H1-type domain-containing protein)
- dct-13 (C3H1-type domain-containing protein)
- ccch-2 (C3H1-type domain-containing protein)
- oma-1 (CCCH-type zinc finger protein oma-1)

Complexes and other annotated entities (2):
- Ccr4-Not complex: involved in, NAS PMID:23843623
- PAN2-PAN3 mRNA deadenylation complex: involved in, NAS PMID:23843623

Identifier: GO:0000289
Parent terms: is a nuclear-transcribed mRNA catabolic process; part of nuclear-transcribed mRNA catabolic process, deadenylation-dependent decay
